ZNF248 (zinc finger protein 248)
Homo sapiens, ChEA3 tissue library, pancreas

Content: genes co-expressed with the factor in samples of this tissue

Co-expressed genes (300):
WDR17, C6orf163, METTL15, DUSP19, FNBP1P1, DTWD2, RPL21P126, EFCAB10, STPG2, AC073610.5, ASAH2, RPL29P33, RP11-760D2.13, EGFEM1P, RP11-536C10.1, RP5-1021I20.4, RP11-112N19.1, RORB, AC013474.4, RPL21P66, RP11-73B8.1, RPL5P26, RPL21P106, KRASP1, RP11-84O12.2,
CTC-559E9.6, RP11-177C12.4, AC006445.7, SAMD7, ATP5PBP1, RPL7P45, RP11-484L7.1, RPL23AP18, RP11-244N20.7, ZNF728, MSTN, RPL21P42, TRDMT1, CDC42P2, RP1-281H8.3, TOMM20P1, RPL21P104, AL356289.1, RP11-566K19.8, RP11-62E14.2, RPL21P136, RPL35P9, RPS26P47, RPS26P54, GS1-309P15.4,
RPS27P14, RP11-117N2.2, RP3-406A7.3, RPL21P110, PALM2AKAP2, CTB-50L17.14, MAPK6P2, ST13P13, RP13-346H10.2, GAPDHP76, RP11-365O16.5, PDXDC2P, RPL21P2, AC090602.2, RFX6, RP11-69M1.3, THAP10, RP11-428G5.7, LINS1, RPL21P109, CTD-2015H6.2, HIGD1AP14, NPM1P27, PDE7B, RPL23AP52,
RP11-336N8.3, RP1-319M7.2, NACA2, RP11-59H7.1, TPT1P14, RP11-56H16.1, SPATA2P1, RP11-690D19.1, ST13P19, SYNJ2BP-COX16, CTD-2036J7.1, RPL21P43, SNX27, VLDLR, HNRNPA1P7, ZNF33A, CTD-2119L1.1, CTD-2116N17.1, ST13P10, CHD9, H2BP1, LARP1P1, RPL3P8, RP11-23F23.3, NPM1P32,
RP3-472M2.2, RPL21P33, MTCYBP14, CDC42P5, MAGOH2P, LRRC36, ZNF355P, NIFKP6, RPS4XP18, CTD-2285G11.1, PIGPP3, CTB-50E14.5, ZNF736P6Y, RP11-791G16.4, RPL21P129, RPL21P65, RPL7P7, RP11-175B9.3, PRELID3BP10, ATP5F1CP1, RP11-136C24.1, ZNF141, NIFKP2, AC007318.5, RPL23AP31,
ADH5P3, RPL21P47, AC013429.4, RP11-341D18.6, BEND3P2, RP11-760D2.4, ST13P21, ADHFE1, ZNF708, RPS27AP2, RP11-959F10.5, RP11-346I3.2, ZNF737, RP11-569A2.2, RP5-1053E7.3, ZFRP1, RP11-81H14.3, PDLIM1P1, RP11-1082L8.1, RPS3P7, RP11-345K20.2, GPATCH11P1, PIGPP2, CHCHD3P3, RP11-101E19.8,
RP11-32B5.2, SPHAR, RP11-57B24.2, IL2, RP11-19G24.1, ADH5P2, RPL23AP78, RP11-10F11.2, SLC25A6P3, CNOT7P2, RPL23AP50, SLC25A15P2, RPL21P75, RP11-162I7.2, RP11-372K20.1, RP11-58H15.3, RPL23AP73, METTL15P3, RP11-182N22.7, CTB-1I21.2, FCF1P5, CSNK1G2P1, RP11-47G4.1, CLIC1P1, RP11-361A23.2,
FAM8A3P, RP11-293D9.2, RP11-88E18.1, RP3-509I19.1, ZNF735, YBX1P3, EEF1A1P5, RP11-557F20.2, RP11-629O4.1, IARS2P1, ZNF736P5Y, KLHL2P1, RNASE8, ST13P15, RP11-225N10.3, GALNT11, RP11-953B20.2, RP11-665C16.1, UBE2CP1, RPL21P103, RAP1BP3, RSU1P2, HERC2P10, ZNF725P, RP11-680E19.1,
AC007325.1, RP11-454P7.1, CTB-88F18.2, RP11-430C7.2, RP3-522P13.1, HSPD1P6, CTD-2122P11.1, SLC9C1, ZNF479, ZNF679, CTC-338M12.13, FAM220BP, RAP1AP, RP11-214J9.1, RP4-607J2.1, ELK2BP, RP1-102G20.4, CTD-2272G21.2, RP11-9D8.1, RP5-837M10.1, RP11-58A17.2, TLK1P1, RP11-492M23.2, AKTIP, BTBD10P1,
ADH5P4, NAP1L4P3, PTTG1P1, DSCR8, RPS26P3, ST13P16, IPO7P1, RP11-490K7.1, FKBP4P6, SMARCE1P2, RPL3P11, OR10AE1P, TBC1D19, RP4-792G4.3, RPL17P3, PDSS2, SLC2A3P4, AC002519.6, RP11-432N13.2, RP11-317B3.2, RP1-101G11.2, RP11-444J21.2, RPL21P4, RPL21P71, RP11-274J15.2,
BCAS2P2, RP11-451M19.2, AC005480.1, TTC23L, ZNF767P, ZNF91, YWHAZP7, RP11-11C20.1, CTD-2571L23.9, RP3-399J4.1, RPS7P15, RCOR3, ADAM3A, RP11-429P3.2, AL161905.1, NPM1P10, ACSM6, ACTG1P19, HNRNPA1P57, RP11-813P10.2, RPS6P22, AC010412.1, AC022405.1, TAS1R1, RPL23AP38,
RP11-112N19.2, C9orf85, EEF1A1P29, RPL23AP95, RP11-365D23.4, BCO2, FTH1P1, GLRA1, ZNF727, GDI2P1, AP000436.4, RPL21P107, RPL7P25, CCDC172, ELAVL4, RP11-483G21.3, RP3-355L5.3, SMCO1, GABRA6, CCNT2, BTBD10P2, KLHL28, NFYAP1, RP11-771F20.1, EPG5
